Omsk hemorrhagic fever
Homo sapiens, Enrichr library Rare Diseases AutoRIF ARCHS4 Predictions

Set type: genes associated with a disease
Resource: https://amp.pharm.mssm.edu/geneshot/

Genes (200):
ADAMTS5, NDST2, MFSD2A, PLD3, FLVCR2, IL1RN, RAB35, GADD45G, LGMN, ETV3, COXFA4L3, NIPAL4, IL1A, GPR84, IL10, NFKB2, OASL, CLCF1, TPRA1, SQOR, CCL3L3, PFKFB3, IL15RA, SLC43A3, ADM,
FOLR2, GRAMD1A, BATF, SERPINB2, IRF7, TRIM55, CTD-2140B24.4, DHX58, GARS1, RAB7B, SPSB1, SNX9, PLAUR, TBX15, CD80, TNFAIP2, LILRB2, SIGLEC1, P2RX7, NRBP1, EPOP, YARS1, SPHK1, MTHFD2, CMPK2,
ACOD1, CH507-9B2.1, PTGS2, NINJ1, KMO, IFIH1, ISG15, TRAF1, TTC4P1, MAP2K3, GAPDH, CDKN1A, BATF2, SLC2A6, ABCB10P3, ADORA2A, ARHGEF2, MSTO1, SLAMF1, LILRB4, IER3, SOCS3, MMP9, IFNB1, TRIM25,
FCAMR, IL2RA, MCOLN2, NFKBIE, SRC, SLAMF7, NEURL3, PILRA, MAPKAPK2, PPIF, DUSP2, ABTB2, B4GALT5, SGPP2, ATF5, EHD1, IL19, MAP3K8, TNIP3, CD40, FTLP15, RNF19B, PIM3, TNFRSF1B, SHMT2,
ZC3H12A, CXCL1, RELB, CCL4, PHOX2A, CCL3L1, LACTB, IL6, CHST7, ZNFX1, RASL11A, CTSZ, CSF3, PML, WI2-1896O14.1, LILRB5, GLA, PLK3, IFIT3, CD163L1, IL10RA, IL27, STAT5A, RAPSN, ICAM1,
FFAR3, BCL2A1, MAFG, TOM1, ARID5A, CD68, CXCL8, ZNRF2, TRIP10, DRAM1, CD83, FNIP2, USP18, METRNL, RNASE1, ACTC1, CCR5, SARS1, PTX3, GPR132, AMPD3, TSLP, CCL3, GBP1, KCNN4,
GCH1, TNFSF9, MSC, DUSP5, ASNS, CD274, USP12, AC013444.1, PTPN1, FTL, SOD2, CYP27B1, RSAD2, DOT1L, NUP62, SBNO2, PDGFB, PYCR1, DTX2, CXCL3, SEMA6B, PIK3R5, CHRNA1, NECTIN2, NFKB1,
XXBAC-BPG116M5.17, CCRL2, ELL, MOB3C, GADD45B, IL1B, RP11-12A2.1, TNIP1, SOCS1, SLC15A3, WARS1, INSIG1, MMP19, CXCL2, ATP5F1B, HELZ2, BCL3, SAMSN1, TICAM1, IRAK2, TSPAN33, RIPK1, HAPLN3, MARCHF11, TNFAIP8
